microRNA set: GO0008078 mesodermal cell migration
Species: Homo sapiens
Database: miEAA, miRWalk GO mature

microRNAs (6):
- hsa-miR-132-3p
- hsa-miR-142-3p
- hsa-miR-155-5p
- hsa-miR-18b-5p
- hsa-miR-30a-5p
- hsa-miR-335-5p
